Organism: Danio rerio
Source: Alliance of Genome Resources disease annotations
Evidence codes: IEA electronic annotation

Associated genes (1):
- arv1 (ARV1 fatty acid homeostasis modulator): implicated via orthology, IEA based on ARV1 (Hsa), ARV1 (Sce)

Disease: developmental and epileptic encephalopathy 38
A developmental and epileptic encephalopathy characterized by onset of seizures between 4 and 7 months of age, severely impaired global development, hypotonia with poor head control, and visual inattention that has material basis in homozygous or compound heterozygous mutation in the ARV1 gene on chromosome 1q42.
Identifier: DOID:0080417
Synonyms: DEE38; early infantile epileptic encephalopathy 38; EIEE38; glycosylphosphatidylinositol biosynthesis defect 23; GPIBD23
Parent terms: is a early infantile epileptic encephalopathy; is a autosomal recessive disease; is a developmental and epileptic encephalopathy; is a Glycosylphosphatidylinositol Deficiency
